Organism: Schizosaccharomyces pombe
Source: PomBase single-locus phenotype annotations (part 1 of 2)

Genes whose perturbation gives this phenotype (449):
- abo2: abo2delta (deletion, Flow cytometry data) PMID:33260998
- abp2: abp2delta (deletion, Flow cytometry data) PMID:33260998
- ada2: ada2delta (deletion, Flow cytometry data) PMID:33260998
- adl1: adl1delta (deletion, Flow cytometry data) PMID:33260998
- adn3: adn3delta (deletion, Flow cytometry data) PMID:33260998
- ago1 (argonaute): ago1delta (deletion, Flow cytometry data) PMID:33260998
- alp16: alp16delta (deletion, Flow cytometry data) PMID:33260998
- alp7: alp7delta (deletion, Flow cytometry data) PMID:33260998
- ams1 (alpha-mannosidase): ams1delta (deletion, Flow cytometry data) PMID:33260998
- ani1: ani1delta (deletion, Flow cytometry data) PMID:33260998
- ape4: ape4delta (deletion, Flow cytometry data) PMID:33260998
- apm1: apm1delta (deletion, Flow cytometry data) PMID:33260998
- apm3: apm3delta (deletion, Flow cytometry data) PMID:33260998
- apn2: apn2delta (deletion, Flow cytometry data) PMID:33260998
- arb2 (argonaute binding protein 2): arb2delta (deletion, Flow cytometry data) PMID:33260998
- arp42: arp42delta (deletion, Flow cytometry data) PMID:33260998
- arp8 (Ino80 complex subunit Arp8): arp8delta (deletion, Flow cytometry data) PMID:33260998
- arp9: arp9delta (deletion, Flow cytometry data) PMID:33260998
- arz1 (armadillo repeat-containing zfs1 target protein 1): arz1delta (deletion, Flow cytometry data) PMID:33260998
- ase1 (antiparallel microtubule cross-linking factor Ase1): ase1delta (deletion, Flow cytometry data) PMID:33260998
- ask1: ask1delta (deletion, Flow cytometry data) PMID:33260998
- asr1: asr1delta (deletion, Flow cytometry data) PMID:33260998
- atf1: atf1delta (deletion, Flow cytometry data) PMID:33260998
- atf21: atf21delta (deletion, Flow cytometry data) PMID:33260998
- atf31: atf31delta (deletion, Flow cytometry data) PMID:33260998
- atp11: atp11delta (deletion, Flow cytometry data) PMID:33260998
- bag101: bag101delta (deletion, Flow cytometry data) PMID:33260998
- bdc1: bdc1delta (deletion, Flow cytometry data) PMID:33260998
- bis1: bis1delta (deletion, Flow cytometry data) PMID:33260998
- bqt1: bqt1delta (deletion, Flow cytometry data) PMID:33260998
- bqt3: bqt3delta (deletion, Flow cytometry data) PMID:33260998
- bqt4: bqt4delta (deletion, Flow cytometry data) PMID:33260998
- brc1: brc1delta (deletion, Flow cytometry data) PMID:33260998
- btf3: btf3delta (deletion, Flow cytometry data) PMID:33260998
- bub1: bub1delta (deletion, Flow cytometry data) PMID:33260998
- bye1: bye1delta (deletion, Flow cytometry data) PMID:33260998
- byr3: byr3delta (deletion, Flow cytometry data) PMID:33260998
- caf1: caf1delta (deletion, Flow cytometry data) PMID:33260998
- caf16: caf16delta (deletion, Flow cytometry data) PMID:33260998
- cbf11: cbf11delta (deletion, Flow cytometry data) PMID:33260998
- cbf12: cbf12delta (deletion, Flow cytometry data) PMID:33260998
- cbh2: cbh2delta (deletion, Flow cytometry data) PMID:33260998
- cce1: cce1delta (deletion, Flow cytometry data) PMID:33260998
- cda1: cda1delta (deletion, Flow cytometry data) PMID:33260998
- cdb4: cdb4delta (deletion, Flow cytometry data) PMID:33260998
- cdc73: cdc73delta (deletion, Flow cytometry data) PMID:33260998
- cdm1: cdm1delta (deletion, Flow cytometry data) PMID:33260998
- cha4: cha4delta (deletion, Flow cytometry data) PMID:33260998
- chk1: chk1delta (deletion, Flow cytometry data) PMID:33260998
- chl1: chl1delta (deletion, Flow cytometry data) PMID:33260998
- chp2: chp2delta (deletion, Flow cytometry data) PMID:33260998; chp2delta (deletion, microscopy) PMID:27738016; chp2delta (deletion, cell growth assay) PMID:27738016
- chz1: chz1delta (deletion, Flow cytometry data) PMID:33260998
- cid12: cid12delta (deletion, Flow cytometry data) PMID:33260998
- clr1: clr1delta (deletion, Flow cytometry data) PMID:33260998
- clr2 (SHREC complex subunit Clr2): clr2delta (deletion, Flow cytometry data) PMID:33260998
- clr4: clr4+ (wild_type, Overexpression, cell growth assay) PMID:27738016
- clr5 (silencing factor Clr5): clr5delta (deletion, Flow cytometry data) PMID:33260998
- cmb1: cmb1delta (deletion, Flow cytometry data) PMID:33260998
- cnp3: cnp3delta (deletion, Flow cytometry data) PMID:33260998
- cph1: cph1delta (deletion, Flow cytometry data) PMID:33260998
- csc3: csc3delta (deletion, Flow cytometry data) PMID:33260998
- csc4: csc4delta (deletion, Flow cytometry data) PMID:33260998
- csi1: csi1delta (deletion, Flow cytometry data) PMID:33260998
- csi2: csi2delta (deletion, Flow cytometry data) PMID:33260998
- csn1 (COP9/signalosome complex subunit Csn1): csn1delta (deletion, Flow cytometry data) PMID:33260998
- ctf18: ctf18delta (deletion, Flow cytometry data) PMID:33260998
- ctf8: ctf8delta (deletion, Flow cytometry data) PMID:33260998
- cti6: cti6delta (deletion, Flow cytometry data) PMID:33260998
- cuf1: cuf1delta (deletion, Flow cytometry data) PMID:33260998
- cul3: cul3delta (deletion, Flow cytometry data) PMID:33260998
- cyp4: cyp4delta (deletion, Flow cytometry data) PMID:33260998
- cyp7: cyp7delta (deletion, Flow cytometry data) PMID:33260998
- cyp8: cyp8delta (deletion, Flow cytometry data) PMID:33260998
- dad2: dad2delta (deletion, Flow cytometry data) PMID:33260998
- dad3: dad3delta (deletion, Flow cytometry data) PMID:33260998
- dal81: dal81delta (deletion, Flow cytometry data) PMID:33260998
- dam1: dam1delta (deletion, Flow cytometry data) PMID:33260998
- dbl5: dbl5delta (deletion, Flow cytometry data) PMID:33260998
- dca7: dca7delta (deletion, Flow cytometry data) PMID:33260998
- dcc1: dcc1delta (deletion, Flow cytometry data) PMID:33260998
- dcr1: dcr1delta (deletion, Flow cytometry data) PMID:33260998
- ddb1 (protein Ddb1): ddb1delta (deletion, Flow cytometry data) PMID:33260998
- dhc1: dhc1delta (deletion, Flow cytometry data) PMID:33260998
- dis2: dis2delta (deletion, Flow cytometry data) PMID:33260998
- dlc1: dlc1delta (deletion, Flow cytometry data) PMID:33260998
- dma1: dma1delta (deletion, Flow cytometry data) PMID:33260998
- dnt1: dnt1delta (deletion, Flow cytometry data) PMID:33260998
- dpb4: dpb4delta (deletion, Flow cytometry data) PMID:33260998
- dph4: dph4delta (deletion, Flow cytometry data) PMID:33260998
- dsc2 (Dsc E3 ligase complex subunit Dsc2): dsc2delta (deletion, Flow cytometry data) PMID:33260998
- dsc3: dsc3delta (deletion, Flow cytometry data) PMID:33260998
- dsc4: dsc4delta (deletion, Flow cytometry data) PMID:33260998
- dsh1: dsh1delta (deletion, Flow cytometry data) PMID:33260998
- duo1: duo1delta (deletion, Flow cytometry data) PMID:33260998
- eaf7: eaf7delta (deletion, Flow cytometry data) PMID:33260998
- ecm29: ecm29delta (deletion, Flow cytometry data) PMID:33260998
- elg1: elg1delta (deletion, Flow cytometry data) PMID:33260998
- emc3: emc3delta (deletion, Flow cytometry data) PMID:33260998
- emc6: emc6delta (deletion, Flow cytometry data) PMID:33260998
- eme1: eme1delta (deletion, Flow cytometry data) PMID:33260998
- epe1: epe1delta (deletion, Flow cytometry data) PMID:33260998
- epr1: epr1delta (deletion, Flow cytometry data) PMID:33260998
- erj5: erj5delta (deletion, Flow cytometry data) PMID:33260998
- ero11: ero11delta (deletion, Flow cytometry data) PMID:33260998
- ers1: ers1delta (deletion, Flow cytometry data) PMID:33260998
- esc1: esc1delta (deletion, Flow cytometry data) PMID:33260998
- est1: est1delta (deletion, Flow cytometry data) PMID:33260998
- exo1 (exonuclease I Exo1): exo1delta (deletion, Flow cytometry data) PMID:33260998
- exo5: exo5delta (deletion, Flow cytometry data) PMID:33260998
- fep1: fep1delta (deletion, Flow cytometry data) PMID:33260998
- fft1: fft1delta (deletion, Flow cytometry data) PMID:33260998
- fhl1: fhl1delta (deletion, Flow cytometry data) PMID:33260998
- fil1: fil1delta (deletion, Flow cytometry data) PMID:33260998
- fin1: fin1delta (deletion, Flow cytometry data) PMID:33260998
- fkh1: fkh1delta (deletion, Flow cytometry data) PMID:33260998
- fml2: fml2delta (deletion, Flow cytometry data) PMID:33260998
- fta6: fta6delta (deletion, Flow cytometry data) PMID:33260998
- gad8: gad8delta (deletion, Flow cytometry data) PMID:33260998
- gaf1: gaf1delta (deletion, Flow cytometry data) PMID:33260998
- gcn5: gcn5delta (deletion, Flow cytometry data) PMID:33260998
- gid2: gid2delta (deletion, Flow cytometry data) PMID:33260998
- glm2 (ubiquitin-protein transferase inhibitor Glm2): glm2delta (deletion, Flow cytometry data) PMID:33260998
- grt1: grt1delta (deletion, Flow cytometry data) PMID:33260998
- gsf1 (protein gsf1): gsf1delta (deletion, Flow cytometry data) PMID:33260998
- hel2 (ubiquitin-protein ligase E3): rqt1delta (deletion, Flow cytometry data) PMID:33260998
- hen1 (S-adenosylmethionine-dependent methyltransferase): hen1delta (deletion, Flow cytometry data) PMID:33260998
- hhf3: hhf3delta (deletion, Flow cytometry data) PMID:33260998
- hhp1: hhp1delta (deletion, Flow cytometry data) PMID:33260998
- hhp2: hhp2delta (deletion, Flow cytometry data) PMID:33260998
- hht1: hht1delta (deletion, Flow cytometry data) PMID:33260998
- hht2: hht2delta (deletion, Flow cytometry data) PMID:33260998
- hht3: hht3delta (deletion, Flow cytometry data) PMID:33260998
- hip1: hip1delta (deletion, Flow cytometry data) PMID:33260998
- hip3 (histone chaperone Hip3): hip3delta (deletion, Flow cytometry data) PMID:33260998
- hnt3: hnt3delta (deletion, Flow cytometry data) PMID:33260998
- hob1: hob1delta (deletion, Flow cytometry data) PMID:33260998
- hop1: hop1delta (deletion, Flow cytometry data) PMID:33260998
- hpz1: hpz1delta (deletion, Flow cytometry data) PMID:33260998
- hrd1: hrd1delta (deletion, Flow cytometry data) PMID:33260998
- hrk1 (haspin-like kinase Hrk1): hrk1delta (deletion, Flow cytometry data) PMID:33260998
- hrp3: hrp3delta (deletion, Flow cytometry data) PMID:33260998
- hrq1: hrq1delta (deletion, Flow cytometry data) PMID:33260998
- hsp104: hsp104delta (deletion, Flow cytometry data) PMID:33260998
- hsp16: hsp16delta (deletion, Flow cytometry data) PMID:33260998
- hsp20: hsp20delta (deletion, Flow cytometry data) PMID:33260998
- hst4: hst4delta (deletion, Flow cytometry data) PMID:33260998
- hus1: hus1delta (deletion, Flow cytometry data) PMID:33260998
- iec3: iec3delta (deletion, Flow cytometry data) PMID:33260998
- ies2: ies2delta (deletion, Flow cytometry data) PMID:33260998
- irc20 (ATP-dependent DNA helicase): irc20delta (deletion, Flow cytometry data) PMID:33260998
- irs4: irs4delta (deletion, Flow cytometry data) PMID:33260998
- iss10: iss10delta (deletion, Flow cytometry data) PMID:33260998
- itt1: itt1delta (deletion, Flow cytometry data) PMID:33260998
- iws1: iws1delta (deletion, Flow cytometry data) PMID:33260998
- jmj1: jmj1delta (deletion, Flow cytometry data) PMID:33260998
- jmj2: jmj2delta (deletion, Flow cytometry data) PMID:33260998
- jmj4: jmj4delta (deletion, Flow cytometry data) PMID:33260998
- klf1: klf1delta (deletion, Flow cytometry data) PMID:33260998
- klp5: klp5-del (other, Not assayed or wild type, microscopy) PMID:27738016; klp5-del (other, Not assayed or wild type, cell growth assay) PMID:27738016; klp5delta (deletion, Flow cytometry data) PMID:33260998
- klp6: klp6delta (deletion, Flow cytometry data) PMID:33260998
- klp8: klp8delta (deletion, Flow cytometry data) PMID:33260998
- klp9: klp9delta (deletion, Flow cytometry data) PMID:33260998
- kms1: kms1delta (deletion, Flow cytometry data) PMID:33260998
- knd1: knd1delta (deletion, Flow cytometry data) PMID:33260998
- knk1: knk1delta (deletion, Flow cytometry data) PMID:33260998
- kpa1: kpa1delta (deletion, Flow cytometry data) PMID:33260998
- laf1: laf1delta (deletion, Flow cytometry data) PMID:33260998
- laf2 (Clr6-associated factor 2 Laf2): laf2delta (deletion, Flow cytometry data) PMID:33260998
- lcl3: lcl3delta (deletion, Flow cytometry data) PMID:33260998
- lem2: lem2delta (deletion, Flow cytometry data) PMID:33260998
- leo1: leo1delta (deletion, Flow cytometry data) PMID:33260998
- lon1: lon1delta (deletion, Flow cytometry data) PMID:33260998
- lsk1: lsk1delta (deletion, Flow cytometry data) PMID:33260998
- lub1: lub1delta (deletion, Flow cytometry data) PMID:33260998
- mad1: mad1delta (deletion, Flow cytometry data) PMID:33260998
- mad2: mad2delta (deletion, Flow cytometry data) PMID:33260998
- mad3: mad3delta (deletion, Flow cytometry data) PMID:33260998
- mal3: mal3delta (deletion, Flow cytometry data) PMID:33260998
- mbx2: mbx2delta (deletion, Flow cytometry data) PMID:33260998
- mca1: mca1delta (deletion, Flow cytometry data) PMID:33260998
- mcp7: mcp7delta (deletion, Flow cytometry data) PMID:33260998
- mde4: mde4delta (deletion, Flow cytometry data) PMID:33260998
- mdv1: mdv1delta (deletion, Flow cytometry data) PMID:33260998
- med31 (mediator complex subunit Med31): med31-ins (amino_acid_insertion, Not assayed or wild type, microscopy) PMID:27738016; med31-ins (amino_acid_insertion, Not assayed or wild type, cell growth assay) PMID:27738016
- mes1: mes1delta (deletion, Flow cytometry data) PMID:33260998
- meu13: meu13delta (deletion, Flow cytometry data) PMID:33260998
- mgs1: mgs1delta (deletion, Flow cytometry data) PMID:33260998
- mit1: mit1delta (deletion, Flow cytometry data) PMID:33260998
- mkt1: mkt1delta (deletion, Flow cytometry data) PMID:33260998
- mlh1: mlh1delta (deletion, Flow cytometry data) PMID:33260998
- mms19: mms19delta (deletion, Flow cytometry data) PMID:33260998
- mms2 (ubiquitin-conjugating enzyme Mms2): mms2delta (deletion, Flow cytometry data) PMID:33260998
- moc3: moc3delta (deletion, Flow cytometry data) PMID:33260998
- mod21: mod21delta (deletion, Flow cytometry data) PMID:33260998
- mot2: mot2delta (deletion, Flow cytometry data) PMID:33260998
- mpd1: mpd1delta (deletion, Flow cytometry data) PMID:33260998
- mph1: mph1delta (deletion, Flow cytometry data) PMID:33260998
- mrc1: mrc1delta (deletion, Flow cytometry data) PMID:33260998
- mre11: mre11delta (deletion, Flow cytometry data) PMID:33260998
- mrz1: mrz1delta (deletion, Flow cytometry data) PMID:33260998
- msd1: msd1delta (deletion, Flow cytometry data) PMID:33260998
- msh1: msh1delta (deletion, Flow cytometry data) PMID:33260998
- msh2 (DNA mismatch repair protein): msh2delta (deletion, Flow cytometry data) PMID:33260998
- msh6: msh6delta (deletion, Flow cytometry data) PMID:33260998
- mst2: mst2delta (deletion, microscopy) PMID:27738016; mst2delta (deletion, cell growth assay) PMID:27738016
- mto1 (gamma tubulin complex linker Mto1): mto1delta (deletion, Flow cytometry data) PMID:33260998
- mto2: mto2delta (deletion, Flow cytometry data) PMID:33260998
- mug165 (protein mug165): mug165delta (deletion, Flow cytometry data) PMID:33260998
- mug184: mug184delta (deletion, Flow cytometry data) PMID:33260998
- mug30: mug30delta (deletion, Flow cytometry data) PMID:33260998
- mug62: mug62delta (deletion, Flow cytometry data) PMID:33260998
- mus81: mus81delta (deletion, Flow cytometry data) PMID:33260998
- myh1: myh1delta (deletion, Flow cytometry data) PMID:33260998
- nap1: nap1delta (deletion, Flow cytometry data) PMID:33260998
- nap2: nap2delta (deletion, Flow cytometry data) PMID:33260998
- nbl1: nbl1delta (deletion, Flow cytometry data) PMID:33260998
- ndc80: ndc80-R137N (amino_acid_mutation, Not assayed or wild type, microscopy) PMID:27738016; ndc80-R137N (amino_acid_mutation, Not assayed or wild type, cell growth assay) PMID:27738016; ndc80-R523L (amino_acid_mutation, Not assayed or wild type, microscopy) PMID:27738016; 3 more
- ngg1: ngg1delta (deletion, Flow cytometry data) PMID:33260998
- nhp6: nhp6delta (deletion, Flow cytometry data) PMID:33260998
- nht1: nht1delta (deletion, Flow cytometry data) PMID:33260998
- nog2: nog2delta (deletion, Flow cytometry data) PMID:33260998
- not2: not2delta (deletion, Flow cytometry data) PMID:33260998
- not3 (CCR4-Not complex subunit Not3/5): not3delta (deletion, Flow cytometry data) PMID:33260998
- nrm1: nrm1delta (deletion, Flow cytometry data) PMID:33260998
- nsk1: nsk1delta (deletion, Flow cytometry data) PMID:33260998
- nts1: nts1delta (deletion, Flow cytometry data) PMID:33260998

Phenotype: normal G1 to G0 transition
A cellular process phenotype in which the G1 to G0 transition is normal (i.e. indistinguishable from wild type).
Identifier: FYPO:0007553
Synonyms: normal establishment of cell quiescence; normal G1/G0 transition
Parent terms: is a regulation phenotype
